Organism: Homo sapiens
Source: Enrichr library ARCHS4 TFs Coexp
Set type: genes whose expression correlates most with the named gene across public RNA-seq samples
Resource: http://amp.pharm.mssm.edu/archs4

Genes (299):
ABI2, AC002400.1, AC002429.5, AC004381.8, AC005779.2, AC010547.9, AC027682.1, AC073264.6, AC093724.2, AC131097.4, ADAM18, ADD2, AF011889.5, AKR1B1P2, ALX3, AMER2, AMMECR1L, ANKRD34A, ANKRD36, AP002884.2, ARHGEF7, BBS10, BCAS2P2, BEND3, BHLHE22,
BMS1P1, BMS1P2, BMS1P3, BMS1P7, BNIP3P27, BRAF, C10orf88, C21orf91, CACYBPP1, CASP8AP2, CCDC148, CCDC180, CCL4, CCL4L2, CDH9, CDK19, CDK3, CDRT15, CEP295NL, CEP95, CERS6, CH17-164J11.1, CHD9, CHORDC1, CHRNA5,
CIRBP, CLK4, CLSTN2, CPLANE1, CREB1, CRISPLD1, CSMD2, CSPG4P10, CSPG4P11, CSPG4P5, CTD-2104P17.1, CTD-2285G11.1, CTD-2547E10.6, CYP2G1P, DCLK3, DDX17, DEFB109A, DEFB109D, DENND5B, DENR, DIO2, DIP2A, DNAAF6, DNHD1, DPYSL2,
ENPP4, ENPP7P4, EPC1, EPHA3, FAM13A, FAM156A, FAM168A, FAM91A1, FAM91A3P, FARP1, FGF9, FTH1P22, GFY, GJC3, GLUD1P6, GOLGA2P11, GOLGA8M, GPAA1P1, GRK3, GRK6P1, GRM3, GS1-259H13.13, HAPSTR1, HCG22, HCG27,
HLA-L, HNRNPA1P29, HSPA8P15, HSPA8P19, HTR2B, IER2, IL1RAPL1, IL23R, INO80C, KALRN, KCTD20, KIZ, KLHL1, KLHL11, KLRC1, KRT8P43, LIN7B, LMOD1, LOC440461, LONP2, LRIG2, LRP8, LRRC37A17P, LRRC37A2, LUC7L3,
LYARP1, MAGEE1, MAT2A, MATN1, MED31, MINDY2, MLYCD, MN1, MTCO1P28, MTND2P26, NAB1, NADK2, NBPF1, NBPF5P, NEURL4, NFATC3, NLGN4X, NOXO1, NPM1P6, NRCAM, OR2A1, OR2AK2, OR2C3, PAN2, PARGP1,
PCBP2, PDIK1L, PDPK2P, PDS5A, PDZK1P1, PFN1P4, PFN1P6, PGBD4P3, PHF10, PNISR, POLK, POMT1, PON2, POU3F2, PPFIA2, PRDM2, PRSS51, PTCHD1, PTCHD3P1, PTGR3, PTPN4, PTPRZ1, PXYLP1, QRSL1P3, RAB40A,
RAP2C, RAPGEFL1, RBBP4P2, RBL1, RFTN1P1, RNASE4, RORC, RP11-106M3.2, RP11-1223D19.2, RP11-123K3.4, RP11-1415C14.3, RP11-1415C14.4, RP11-141C7.2, RP11-141C7.5, RP11-167N4.4, RP11-173A8.2, RP11-1G11.2, RP11-226E21.4, RP11-23J9.7, RP11-266K4.1, RP11-303G3.6, RP11-343C2.7, RP11-343C2.9, RP11-345P4.6, RP11-357G3.2,
RP11-364B14.3, RP11-369J21.13, RP11-382B18.5, RP11-403I13.4, RP11-403P17.5, RP11-43F13.1, RP11-495P10.10, RP11-511H9.3, RP11-526D8.11, RP11-574E24.3, RP11-718B12.5, RP11-84A14.6, RP11-851M3.1, RP11-885B4.2, RP11-903H12.5, RP11-96C23.11, RP3-465N24.5, RP4-673D20.3, RP5-937E21.8, RPS4XP5, RRP7BP, SACK1C, SAMD14, SAMD4B, SCAMP1,
SCUBE1, SDHAP1, SDHDP6, SEL1L3, SELENOT, SESTD1, SEZ6, SEZ6L, SGSM2, SH3BGRL2, SLC18A1, SLC25A29, SLC25A43, SLC35E2B, SLC9C2, SMARCD3, SNAP91, SNX18P26, SORBS2, SP4, SPATA12, SPIRE1, SRGAP1, SS18L1, SSR1,
ST6GAL2, STRIP1, SULT1A3, SYBU, TAOK1, TARBP1, TENM4, TET2, THEMIS, TIAM2, TIGD7, TMCC1, TMEM187, TOGARAM1, TRAF5, TRAJ28, TRAJ45, TRAV29DV5, TRIB2, TTBK2, TVP23CP1, TVP23CP2, UBR1, UNC5D, USP41P,
VCAM1, WDFY3, WFIKKN2, XX-FW81066F1.2, YTHDF3, ZBTB45P1, ZEB1, ZFP92, ZFTA, ZMAT1, ZMYM3, ZNF24, ZNF248, ZNF266, ZNF518A, ZNF606, ZNF610, ZNF69, ZNF705A, ZNF782, ZNF804A, ZNF839, ZSCAN12, ZSCAN30

Gene set: ZNF337 human tf ARCHS4 coexpression
